Organism: Rattus norvegicus
Source: Rat Genome Database disease ontology annotations
Evidence codes: ISO sequence orthology

Genes annotated directly (1):
- Itm2b (integral membrane protein 2B): ISO from CTD; ISO from ClinVar; ISO from OMIM

Disease: ITM2B-related cerebral amyloid angiopathy 2
A cerebral amyloid angiopathy characterized by ataxia, intention tremor, psychosis and dementia that has material basis in an autosomal dominant mutation of the ITM2B gene on chromosome 13q14.2.
Identifier: DOID:0070030
Synonyms: ADAN AMYLOIDOSIS; cerebellar ataxia, cataract, deafness, and dementia or psychosis; familial Danish dementia; FDD; heredopathia ophthalmootoencephalica; HOOE
Parent terms: is a autosomal dominant disease; is a cerebellar ataxia; is a dementia; is a cataract; is a Deafness; is a cerebral amyloid angiopathy
